Curated Gene Ontology annotations of one organism
Evidence codes: ISS sequence or structural similarity

plasma membrane (cellular component, GO:0005886)
- MC1R (Melanocyte-stimulating hormone receptor): located in, ISS

Organism: Chaetodipus penicillatus
